Organism: Homo sapiens
Source: Enrichr library Orphanet Augmented 2021
Set type: genes associated with a disease
Resource: http://www.orphadata.org/

Genes (101):
- A1CF (APOBEC1 complementation factor)
- ABCC6 (ATP binding cassette subfamily C member 6)
- ABCG5 (ATP binding cassette subfamily G member 5)
- ABCG8 (ATP binding cassette subfamily G member 8)
- ADH4 (alcohol dehydrogenase 4 (class II), pi polypeptide)
- AFM (afamin)
- AGMO (alkylglycerol monooxygenase)
- AGXT (alanine--glyoxylate aminotransferase)
- AGXT2 (alanine--glyoxylate aminotransferase 2)
- AKR1C4 (aldo-keto reductase family 1 member C4)
- AKR7L (aldo-keto reductase family 7 like (gene/pseudogene))
- ALDOB (aldolase, fructose-bisphosphate B)
- ANKS4B (ankyrin repeat and sterile alpha motif domain containing 4B)
- ANXA13 (annexin A13)
- APOA1 (apolipoprotein A1)
- APOA4 (apolipoprotein A4)
- APOB (apolipoprotein B)
- APOC3 (apolipoprotein C3)
- BHMT (betaine--homocysteine S-methyltransferase)
- C3orf85 (chromosome 3 open reading frame 85)
- C8A (complement C8 alpha chain)
- CCDC198 (coiled-coil domain containing 198)
- CCL15 (C-C motif chemokine ligand 15)
- CCL16 (C-C motif chemokine ligand 16)
- CDHR2 (cadherin related family member 2)
- CDHR5 (cadherin related family member 5)
- CLRN3 (clarin 3)
- CREB3L3 (cAMP responsive element binding protein 3 like 3)
- CYP2B6 (cytochrome P450 family 2 subfamily B member 6)
- CYP2C19 (cytochrome P450 family 2 subfamily C member 19)
- CYP2C9 (cytochrome P450 family 2 subfamily C member 9)
- CYP3A4 (cytochrome P450 family 3 subfamily A member 4)
- CYP3A5 (cytochrome P450 family 3 subfamily A member 5)
- CYP4A11 (cytochrome P450 family 4 subfamily A member 11)
- CYP4F2 (cytochrome P450 family 4 subfamily F member 2)
- CYP8B1 (cytochrome P450 family 8 subfamily B member 1)
- DDC (dopa decarboxylase)
- ENPP7 (ectonucleotide pyrophosphatase/phosphodiesterase 7)
- F11 (coagulation factor XI)
- F13B (coagulation factor XIII B chain)
- FABP1 (fatty acid binding protein 1)
- FMO5 (flavin containing dimethylaniline monoxygenase 5)
- FUT6 (fucosyltransferase 6)
- G6PC1 (glucose-6-phosphatase catalytic subunit 1)
- GBA3 (glucosylceramidase beta 3 (gene/pseudogene))
- GSTA2 (glutathione S-transferase alpha 2)
- HNF1A (HNF1 homeobox A)
- HNF4A (hepatocyte nuclear factor 4 alpha)
- HRG (histidine rich glycoprotein)
- HSD17B2 (hydroxysteroid 17-beta dehydrogenase 2)
- IYD (iodotyrosine deiodinase)
- KNG1 (kininogen 1)
- LEAP2 (liver enriched antimicrobial peptide 2)
- MIA2 (MIA SH3 domain ER export factor 2)
- MOGAT2 (monoacylglycerol O-acyltransferase 2)
- MOGAT3 (monoacylglycerol O-acyltransferase 3)
- MTND4P20 (MT-ND4 pseudogene 20)
- MTTP (microsomal triglyceride transfer protein)
- NAT8 (N-acetyltransferase 8 (putative))
- NPC1L1 (NPC1 like intracellular cholesterol transporter 1)
- NR0B2 (nuclear receptor subfamily 0 group B member 2)
- NR1H4 (nuclear receptor subfamily 1 group H member 4)
- NR1I2 (nuclear receptor subfamily 1 group I member 2)
- OIT3 (oncoprotein induced transcript 3)
- OTC (ornithine transcarbamylase)
- PBLD (phenazine biosynthesis like protein domain containing)
- PCK1 (phosphoenolpyruvate carboxykinase 1)
- PDZK1 (PDZ domain containing 1)
- PLA2G12B (phospholipase A2 group XIIB)
- PLG (plasminogen)
- PRAP1 (proline rich acidic protein 1)
- PRODH2 (proline dehydrogenase 2)
- SERPINA4 (serpin family A member 4)
- SERPINA7 (serpin family A member 7)
- SLC13A1 (solute carrier family 13 member 1)
- SLC15A1 (solute carrier family 15 member 1)
- SLC17A1 (solute carrier family 17 member 1)
- SLC17A2 (solute carrier family 17 member 2)
- SLC17A3 (solute carrier family 17 member 3)
- SLC17A4 (solute carrier family 17 member 4)
- SLC22A7 (solute carrier family 22 member 7)
- SLC25A47 (solute carrier family 25 member 47)
- SLC28A1 (solute carrier family 28 member 1)
- SLC2A2 (solute carrier family 2 member 2)
- SLC39A5 (solute carrier family 39 member 5)
- SLC3A1 (solute carrier family 3 member 1)
- SLC51A (solute carrier family 51 member A)
- SLC7A9 (solute carrier family 7 member 9)
- SMLR1 (small leucine rich protein 1)
- SULT2A1 (sulfotransferase family 2A member 1)
- TAT (tyrosine aminotransferase)
- TM4SF5 (transmembrane 4 L six family member 5)
- TMEM82 (transmembrane protein 82)
- UGT1A1 (UDP glucuronosyltransferase family 1 member A1)
- UGT1A4 (UDP glucuronosyltransferase family 1 member A4)
- UGT1A9 (UDP glucuronosyltransferase family 1 member A9)
- UGT2A3 (UDP glucuronosyltransferase family 2 member A3)
- UGT2B15 (UDP glucuronosyltransferase family 2 member B15)
- UGT2B7 (UDP glucuronosyltransferase family 2 member B7)
- UPB1 (beta-ureidopropionase 1)
- ZG16 (zymogen granule protein 16)

Gene set: Cystinuria type B ORPHA:93613
